SCAMP1
Homo sapiens, Enrichr library BioPlex 2017

Set type: proteins that physically interact with the named protein or belong to its complex
Resource: http://bioplex.hms.harvard.edu/

Genes (13):
- DLK1 (delta like non-canonical Notch ligand 1)
- TNFRSF10B (TNF receptor superfamily member 10b)
- ENPP6 (ectonucleotide pyrophosphatase/phosphodiesterase 6)
- REEP5 (receptor accessory protein 5)
- CD70 (CD70 molecule)
- LYPD3 (LY6/PLAUR domain containing 3)
- RTN4 (reticulon 4)
- CD27 (CD27 molecule)
- DNAJC13 (DnaJ heat shock protein family (Hsp40) member C13)
- NT5E (5'-nucleotidase ecto)
- HAX1 (HCLS1 associated protein X-1)
- TTC19 (tetratricopeptide repeat domain 19)
- MICA (MHC class I polypeptide-related sequence A)
